Transcription factor: rbr-2 (Lysine-specific demethylase rbr-2)
Organism: Caenorhabditis elegans
Source: TFLink, small- and large-scale evidence

Targets (716):
knl-3, ftt-2, eef-1G, mrg-1, sir-2.2, snt-2, rpb-11, his-3, nurf-1, vig-1, sec-24.1, nap-1, eas-1, htz-1, sucl-1, ccch-3, cyc-1, ddx-17, coa-3, rsp-2, sec-3, unc-112, fau-1, set-16, xnd-1,
eat-16, rad-54.L2, mdt-1.2, pqn-21, imp-2, npp-8, let-630, cox-5A, pix-1, eat-6, gex-3, rpl-31, tsp-21, bmy-1, ced-5, ska-3, nrde-2, vpr-1, atp-5, miz-1, mom-1, zfp-1, lst-5, cpf-2, mdt-18,
mcd-1, mdf-2, klp-11, bath-36, manf-1, glit-1, ran-5, lig-4, ile-2, rnf-121, rps-24, sdz-35, hmgs-1, nhr-32, ppm-2, acs-4, serp-1.1, rpl-38, rps-27A, btbd-10, rps-4, hrpa-1, chd-7, bli-6, paa-1,
dpy-27, czw-1, rheb-1, rpl-18A, epg-8, mdf-1, pdi-6, memb-1, plrg-1, pfd-6, unc-37, ruvb-1, smr-1, cmk-1, mpz-3, kin-1, clu-1, ppk-3, hcp-6, sec-61.B, mans-3, snrp-40.1, eef-1A.1, clsp-1, pinn-1,
haf-3, enpl-1, cyn-4, prp-19, madf-9, dcn-1, rps-28, ima-2, dhs-25, panl-3, thoc-7, rfc-4, sma-2, eif-3.C, ptl-1, dli-1, his-1, epg-6, rpl-5, ubc-6, nra-2, hda-11, rps-10, snr-3, dlc-1,
ifet-1, tre-1, rps-23, rab-7, cyl-1, mrpl-28, gob-1, taf-10, rpb-3, malt-1, idhg-1, swp-1, atp-2, ced-9, eif-3.I, ubq-2, trap-3, tag-123, cnnm-2, spr-1, selt-1.1, sdha-1, ubl-5, timm-23, idhb-1,
spe-48, clec-53, timm-17B.1, unc-36, gst-27, fbxb-58, mrps-17, cup-2, tiar-2, hrpk-1, rps-26, trr-1, cul-3, sec-16A.2, usp-48, spcs-3, nep-26, coel-1, rbm-7, rpl-37A, prp-8, rps-18, sip-1, rpb-7, npp-6,
tent-5, cdc-48.1, maa-1, xbp-1, cul-4, sto-4, lpd-7, tomm-20, enu-3.1, zoo-1, his-2, rbg-3, ruvb-2, col-185, ntl-11, par-2, wip-1, ift-81, rpl-11.2, unc-50, cogc-2, eif-3.E, lntl-1, hach-1, mrpl-12,
rab-18, cbp-1, spd-5, lst-6, gpap-1, alg-5, tbc-18, oga-1, pcmd-1, pde-4, cct-6, seip-1, hmg-1.2, math-33, fkb-6, cebp-1, cnk-1, vps-60, tmed-10, agt-2, Y74C10AM.1, unc-14, reps-1, mtm-3, epg-7,
npp-3, npr-23, glo-4, sta-1, rpl-6, par-5, ubxn-2, pde-12, rps-12, zipt-9, edc-4, sqd-1, erfa-3, atp-3, pdp-1, lin-49, ric-7, eor-2, nspc-17, ztf-9, hrg-1, mif-4, rpl-7A, crt-1, mog-4,
acin-1, vha-1, ufd-3, tbb-1, ogt-1, ucr-2.2, cpsf-1, sqv-3, sym-3, slc-25A42, aip-1, nfya-1, wve-1, ept-1, ins-39, nduf-7, cdc-6, rpl-23A.2, pola-1, iff-2, arf-6, tofu-1, jtr-1, sop-2, hst-2,
ubc-25, rpl-22, rpl-14, mak-2, wee-1.3, cku-80, evl-14, hat-1, rae-1, ekl-4, ahsa-1, bir-1, srh-16, usp-39, cel-1, wapl-1, hlh-11, dhhc-7, mrpl-45, cebp-2, supr-1, mev-1, rps-3, btf-1, ttll-4,
hst-6, fkb-1, ugtp-1, abcf-2, ant-1.1, mvk-1, ify-1, vha-12, mtm-5, rpl-36A, attf-2, lnp-1, spk-1, rgef-1, nuo-1, cct-7, ubxn-1, clpp-1, syx-5, spn-4, trap-2, ceh-38, sws-1, ears-2, cutl-23,
aps-2, cav-2, ugt-18, vab-10, rpl-32, dnj-28, hrpf-2, acl-1, nucb-1, nath-10, akap-17A, abcf-3, syf-2, perm-3, pfd-1, acy-1, rps-21, utp-20, vha-13, atad-3, hpo-29, rsp-8, sup-35, apa-2, spcs-2,
lis-1, mes-2, spd-1, ctf-4, otub-2, mpz-5, hpr-17, cfim-1, sec-61.G, pash-1, plp-2, eif-3.B, lin-46, erh-1, cts-1, epg-9, unc-42, rps-20, nhl-2, pdhk-2, tag-340, unc-26, ceh-39, slrp-1, aps-1,
set-4, csn-1, uri-1, adm-2, col-38, daf-19, ints-4, rps-14, pqn-87, hsp-60, atf-4, rpl-21, nduf-2.2, ostf-4, szy-20, dnj-9, rpl-23, din-1, hex-3, npp-18, maph-1.1, fbxa-90, rpn-9, mdt-6, utx-1,
klc-1, chmp-7, tag-124, txdc-9, scpl-3, ani-1, cyn-3, smg-8, aka-1, larp-1, rpsa-1, lpd-9, ufd-2, mrps-35, clh-5, ipla-3, cox-6B, rps-29, rbg-1, csb-1, dnj-14, pqn-51, let-70, mdt-19, dbt-1,
taf-3, unc-108, his-4, cec-5, rfp-1, kel-3, rps-17, hel-1, rsl-24D1, cgh-1, rpl-15, sri-5, tag-353, vps-51, cdk-11.2, unc-33, cec-1, trm-2A, rpa-2, lin-66, mrpl-49, asg-2, frg-1, nas-10, unc-11,
spr-2, gcy-33, atg-18, bag-1, rpl-28, cct-1, teg-1, klp-18, sec-61.A, micu-1, snap-1, eef-2, spat-2, sti-1, dnj-11, nhr-40, tin-9.2, tag-65, gpa-7, cyc-2.1, nhr-255, ags-3, hxk-3, cox-5B, dld-1,
rpl-41.2, dnc-2, hmg-11, lev-9, vps-2, fust-1, rpl-24, mppb-1, dhhc-14, glr-6, rps-15A, emb-1, mlcd-1, rpn-11, hsp-3, nol-10, ego-2, rbd-1, suco-1, praf-3, rpl-39, col-71, lin-59, eef-1B.1, pfd-3,
cdk-7, pafo-1, SRP54, akt-2, jhdm-1, ptrn-1, dot-1.1, chaf-2, phm-2, ztf-7, hyls-1, nol-56, vps-4, zip-4, lin-9, mek-5, set-26, sly-1, arrd-19, bud-31, apb-1, ceclc-5, phf-14, sax-2, mtcu-2,
wdr-23, tipn-1, gmps-1, fipr-17, rpl-35, npp-12, rbc-2, sco-1, cct-8, dpy-23, pabp-2, pas-4, madf-11, copz-1, phb-2, rpl-3, rsu-1, gtbp-1, ech-5, rpl-9, mcm-10, rbm-25, rps-3A, tag-280, pcrg-1,
ubc-19, gss-1, egl-21, rde-2, mys-1, taf-12, ife-2, drr-2, twf-2, cJTB-like, ccz-1, lmd-2, uggt-1, mrps-28, metl-1, cyn-7, rpl-4, nuo-2, mask-1, lin-36, pcaf-1, mics-1, sre-23, hpo-9, col-63,
rpt-2, atg-16.1, hsp-6, thoc-5, bet-2, cap-1, piit-1, bath-42, attf-3, chch-3, arid-1, cri-1, ekl-5, immt-1, efl-1, spc-1, lin-53, dpm-3, cyn-1, lpd-2, jun-1, bcl-7, mrps-7, algn-5, smo-1,
tag-281, polh-1, hlh-30, nos-3, lin-7, npp-14, cap-2, sas-5, rme-4, twk-5, misc-1, tag-325, swsn-3, kbp-4, cye-1, gmeb-1, unc-16, akir-1, apt-9, sar-1, mdt-22, top-2, ubc-7, dnsn-1, col-72,
egg-5, vha-15, sax-1, aco-2, dhs-8, aipl-1, chst-1, rpn-2, rbr-2, mrpl-40, set-21, pcn-1, nsf-1, unc-76, npp-7, cdk-5, srpa-68, spe-39, smu-1, gsa-1, gfi-3, scyl-1, ipla-6, tasp-1, ran-4,
dad-1, nol-58, rga-8, cyn-10, swsn-6, ppm-1.A, rsp-1, cpt-2, asb-2, unc-69, pph-4.1, sms-2, lin-35, hsp-90, pbrm-1, mekk-3, unc-115, cept-2, fbxb-85, sdc-2, vha-8, icd-2, rps-19, unc-85, hrpu-1,
sgt-1, alh-9, mrck-1, unc-40, nmad-1, ergi-3, hsr-9, eel-1, cls-2, rme-1, tmem-107, puf-9, lrk-1, abtm-1, mig-5, rib-2, sec-15, dnj-13, nbet-1, atf-6, sel-10, lmtr-3, spas-1, rund-1, rsr-1,
exos-4.1, jmjd-4, uba-5, rsp-5, rps-15, ran-1, mex-1, ndx-6, mrpl-23, scc-2, adr-1, cox-4, rpl-29, zwl-1, rpl-36, dhs-2
